Voxelotor
Homo sapiens, Probes & Drugs

Targets (7):
- CYP1A2 (cytochrome P450 family 1 subfamily A member 2): biochemical pActivity 4.23
- CYP2C19 (cytochrome P450 family 2 subfamily C member 19): biochemical pActivity 4.7
- CYP2C8 (cytochrome P450 family 2 subfamily C member 8): inhibitor; biochemical pActivity 5.1
- CYP2C9 (cytochrome P450 family 2 subfamily C member 9): inhibitor; biochemical pActivity 5.07
- CYP3A4 (cytochrome P450 family 3 subfamily A member 4): inhibitor; biochemical pActivity 4.9
- HBA1 (hemoglobin subunit alpha 1): positive modulator; drug target
- HBB (hemoglobin subunit beta): positive modulator; drug target
